# sequence-specific DNA binding

Organism: Dictyostelium discoideum
Source: Gene Ontology annotations
Aspect: molecular function
Evidence codes: IBA biological aspect of ancestor; IDA direct assay; IEA electronic annotation; ISS sequence or structural similarity

Binding to DNA of a specific nucleotide composition, e.g. GC-rich DNA binding, or with a specific sequence motif or type of DNA e.g. promotor binding or rDNA binding.

Genes annotated directly (12):
- CRTF (transcription factor): enables, IDA (has input carA-1) PMID:11493573
- cudA (hypothetical protein): enables, IDA PMID:18701541; IDA PMID:19757394; IBA
- DDB_G0270306 (hypothetical protein): enables, IBA; ISS PMID:18701541
- DDB_G0286447 (hypothetical protein): enables, IBA; ISS PMID:18701541
- DDB_G0287317 (hypothetical protein): enables, IBA; ISS PMID:18701541
- DG1062 (hypothetical protein): enables, IBA; ISS PMID:18701541
- dimA (hypothetical protein): enables, IDA PMID:14729573; IBA
- dimB (hypothetical protein): enables, IDA (has input ecmB) PMID:16396914; IBA
- fthS (formate-dihydrofolate ligase): enables, IDA (has input 5NT) PMID:16356468
- gbfA (G-box binding factor): enables, IDA PMID:19757394
- mybE (myb domain-containing protein): enables, IDA PMID:16571632; IDA PMID:17237363
- rcdK (NDT80/PhoG-like protein): enables, IDA PMID:22811266; IBA

Genes annotated directly: enables, IEA (32):
comH DDB_G0270384 DDB_G0277307 DDB_G0278063 DDB_G0280797 DDB_G0281165 DDB_G0284837 DDB_G0289039 gtaC gtaD gtaE gtaF gtaG gtaH gtaI gtaJ gtaK gtaL gtaM gtaN gtaO gtaP gtaQ gtaR gtaT
gtaU gtaW gtaX gtaY nfyB stkA wrky1

Genes annotated directly: enables, IBA (18):
- bzpD (hypothetical protein)
- bzpI (hypothetical protein)
- bzpK (hypothetical protein)
- bzpM (hypothetical protein)
- bzpN (hypothetical protein)
- bzpO (hypothetical protein)
- bzpP (hypothetical protein)
- bzpQ (hypothetical protein)
- bzpR (hypothetical protein)
- bzpS (hypothetical protein)
- DDB_G0271838 (hypothetical protein)
- DDB_G0278247 (hypothetical protein)
- DDB_G0289713 (SAP DNA-binding domain-containing protein)
- DDB_G0292186 (NDT80/PhoG-like protein)
- DDB_G0293478 (hypothetical protein)
- DDB_G0293830 (hypothetical protein)
- DDB_G0293934 (NDT80/PhoG-like protein)
- gtr1 (hypothetical protein)

Further genes annotated to more specific terms (98):
- bdp1 (myb domain-containing protein)
- brf1 (TATA box-binding protein-associated factor, RNA polymerase III, subunit 2)
- bzpC (hypothetical protein)
- bzpF (hypothetical protein)
- bzpJ (hypothetical protein)
- bzpL (hypothetical protein)
- cdc45 (cell division cycle protein 45)
- DDB_G0267532 (hypothetical protein)
- DDB_G0268506 (hypothetical protein)
- DDB_G0268660 (DNA2/NAM7 helicase family protein)
- DDB_G0268662 (DNA2/NAM7 helicase family protein)
- DDB_G0268866 (hypothetical protein)
- DDB_G0268914 (hypothetical protein)
- DDB_G0268924 (hypothetical protein)
- DDB_G0269842 (hypothetical protein)
- DDB_G0269936 (hypothetical protein)
- DDB_G0270046 (hypothetical protein)
- DDB_G0270410 (PHD zinc finger-containing protein)
- DDB_G0270760 (hypothetical protein)
- DDB_G0271052 (CHR group protein)
- DDB_G0271754 (hypothetical protein)
- DDB_G0273231 (hypothetical protein)
- DDB_G0273679 (hypothetical protein)
- DDB_G0274399 (DNA2/NAM7 helicase family protein)
- DDB_G0274687 (hypothetical protein)
- DDB_G0274953 (hypothetical protein)
- DDB_G0275091 (hypothetical protein)
- DDB_G0275983 (hypothetical protein)
- DDB_G0279243 (hypothetical protein)
- DDB_G0279501 (hypothetical protein)
- DDB_G0279565 (hypothetical protein)
- DDB_G0279767 (hypothetical protein)
- DDB_G0279863 (hypothetical protein)
- DDB_G0280261 (hypothetical protein)
- DDB_G0283201 (hypothetical protein)
- DDB_G0283945 (hypothetical protein)
- DDB_G0284091 (hypothetical protein)
- DDB_G0284441 (hypothetical protein)
- DDB_G0285243 (hypothetical protein)
- DDB_G0286375 (hypothetical protein)
- DDB_G0288215 (hypothetical protein)
- DDB_G0288913 (hypothetical protein)
- DDB_G0289529 (hypothetical protein)
- DDB_G0290073 (hypothetical protein)
- DDB_G0290947 (hypothetical protein)
- DDB_G0291342 (C2H2-type zinc finger-containing protein)
- DDB_G0291904 (hypothetical protein)
- DDB_G0292990 (hypothetical protein)
- DDB_G0293590 (NF-X1-type zinc finger-containing protein)
- DDB_G0293846 (hypothetical protein)
- drap1 (hypothetical protein)
- dstA (signal transducer and activator of transcription family protein)
- dstB (signal transducer and activator of transcription family protein)
- dstC (signal transducer and activator of transcription family protein)
- dstD (signal transducer and activator of transcription family protein)
- E2F (transcription factor E2F/dimerisation partner family protein)
- gtf2a1 (transcription factor IIA, large chain)
- gtf2b (transcription initiation factor IIB)
- hbx10 (homeodomain containing protein)
- hbx11 (homeodomain containing protein)
- hbx2 (homeodomain containing protein)
- hbx3 (homeodomain containing protein)
- hbx4 (homeodomain containing protein)
- hbx6 (homeodomain containing protein)
- hbx9 (homeodomain containing protein)
- hspC (heat shock protein)
- jcdH (transcription factor jumonji, jmjC domain-containing protein)
- ku70 (ATP-dependent DNA helicase)
- ku80 (ATP-dependent DNA helicase)
- mcm5 (MCM family protein)
- mlh3 (MutL DNA mismatch repair protein)
- mybA (myb domain-containing protein)
- mybAA (myb domain-containing protein)
- mybB (myb domain-containing protein)
- mybC (myb transcription factor)
- mybD (myb domain-containing protein)
- mybL (hypothetical protein)
- mybN (hypothetical protein)
- mybQ (myb domain-containing protein)
- nfyC-1 (hypothetical protein)
- nfyC-2 (hypothetical protein)
- orcA (origin recognition complex subunit 1)
- orcB (origin recognition complex subunit 2)
- orcC (origin recognition complex subunit 3)
- orcD (origin recognition complex subunit 4)
- orcE (origin recognition complex subunit 5)
- polA1 (DNA polymerase alpha catalytic subunit)
- rad50 (DNA recombination/repair protein)
- rblA (Rb-like protein)
- rfa1 (OB fold-containing protein, nucleic acid binding)
- srfA (MADS-box transcription factor)
- srfB (hypothetical protein)
- srfC (hypothetical protein)
- srfD (hypothetical protein)
- taf2 (TFIID subunit)
- tcea1 (RNA polymerase II elongation factor)
- tfdp2 (transcription factor E2F/dimerisation partner family protein)
- trfA (hypothetical protein)

Identifier: GO:0043565
Synonyms: sequence specific DNA binding
Parent terms: is a DNA binding
Child terms with annotated genes: telomeric repeat DNA binding (8); sequence-specific single stranded DNA binding (3); sequence-specific double-stranded DNA binding (111)
